microRNA set: glucose import in response to insulin stimulus (GO:0044381)
Species: Mus musculus
Database: miEAA, GO Annotations indirect mature

microRNAs (23):
mmu-miR-301b-3p, mmu-miR-342-3p, mmu-miR-15a-5p, mmu-miR-29a-3p, mmu-miR-665-3p, mmu-miR-10a-5p, mmu-miR-3089-5p, mmu-miR-362-3p, mmu-miR-339-5p, mmu-miR-10b-5p, mmu-miR-298-5p, mmu-miR-3082-5p, mmu-miR-709, mmu-miR-181a-5p, mmu-miR-804, mmu-miR-327, mmu-miR-19b-3p, mmu-miR-9-5p, mmu-miR-1195, mmu-miR-377-3p, mmu-miR-706, mmu-miR-329-3p, mmu-miR-876-5p
